# WAY-331446

Organism: Homo sapiens
Source: Probes & Drugs

Targets (11):
- MEN1 (menin 1): biochemical pActivity 4.8
- SKA: biochemical pActivity 6.3
- HSD17B10 (hydroxysteroid 17-beta dehydrogenase 10): biochemical pActivity 4.5
- RORC (RAR related orphan receptor C): biochemical pActivity 5.35
- RAB9A (RAB9A, member RAS oncogene family): biochemical pActivity 5.5
- TP53 (tumor protein p53): biochemical pActivity 5.6
- SMN1 (survival of motor neuron 1, telomeric): biochemical pActivity 4.95
- HPGD (15-hydroxyprostaglandin dehydrogenase): biochemical pActivity 4.9
- NPC1 (NPC intracellular cholesterol transporter 1): biochemical pActivity 5.55
- KMT2A (lysine methyltransferase 2A): biochemical pActivity 4.8
- ALDH1A1 (aldehyde dehydrogenase 1 family member A1): biochemical pActivity 5.15
